Organism: Homo sapiens
Source: Enrichr
Each entry lists genes read from a pathway figure of a published paper.

IRS1, IRS2, PTEN, IRS4, PDK1, MTOR (PMC196255 F1a)
NCOR1, HDAC3, HDAC1, HDAC2, NGF, HDAC8 (PMC1963416 F1)
RHEB, BAD, BAX, TSC2, TSC1, MDM2 (PMC1964795 F5)
BMP4, SHH, FGF10, NKX3-1, BMP7 (PMC1965265 F6)
COQ5, COQ3, COQ2, COQ7, COQ6 (PMC1974887 F1)
DAO, OMP, POLB, COMP, ELL, RHOH, OXT (PMC7695717 F6)
IK, FASLG, GZMB, PRF1, OSM, TNF, TNFSF10, LAT (PMC5380330 F4)
BAD, PDK1, ELK1, BID, PDK2 (PMC1986651 F1)
CARS1, CD4, CD19, PREB, CD24, CD44 (PMC5015539 F2)
SMAD3, SMAD2, EGF, EGFR, EEA1 (PMC1992519 F2)
ATF2, MEF2C, STAT1, STAT3, GRB2 (PMC4779832 F3)
ENDOG, CASP9, BAD, CASP2, CASP3, BID (PMC1995566 F7)
PC, PCX, MAL, PGP, CIC, PDC, CS (PMC1998884 F1)
SRC, RXFP1, RXFP2, EGFR, RXFP3, RXFP4 (PMC2013861 F4)
MMP2, PLP2, PDK1, MMP9, MTOR (PMC7987990 F7)
CD86, CD40, CD1D1, CD4, CD80, CD28, CD1D (PMC2045624 F1)
ATG3, IL4, IGF1, TNF, ATG7, MTOR, ATG13 (PMC2063509 F1)
TF, EGF, MMP2, TRF, IGF1, MMP9, EGFR (PMC4601184 F1)
TLR2, MYD88, IL1R1, TIMP1, CASP1, TLR4 (PMC2066195 F10)
JUN, STAT3, FOS, RGS7, JAK2 (PMC2075101 F1)
TBX2, CDK4, MYC, DMP1, JUNB, BMI1, TBX3, MDM2 (PMC2077852 F3)
LYN, RET, SRC, GDNF, FYN, GFRA1 (PMC2077853 F9)
RELA, CYLD, TRAF5, TRAF6, TRAF3, TRAF2, RELB, MLN (PMC2729321 F3)
EXT2, GAL, EXTL2, CS, EXT1 (PMC209410 F1)
LYN, SYK, BTK, FYN, LPA (PMC2094129 F2)
RHEB, MLST8, TSC2, RICTOR, PDK1 (PMC3192015 F1)
POMC, CNTF, LBP, LIF, OSM, CD14 (PMC209477 F2)
SRC, FAS, BNIP3, GC, CD47, PDK1 (PMC3469673 F1)
COQ5, COQ3, COQ2, PDSS2, PDSS1, COQ9, COQ7, COQ6 (PMC7710892 F3)
MTA1, MTA2, HIF1A, MTA3, WNT4, BCAS3 (PMC2121320 F2)
APOBEC1, WT1, NF1, NAT1, APOBEC3A (PMC6305585 F4)
PIGQ, CAT, VTI1A, YKT6, VAMP3, GPI, VAMP4, RAB6A (PMC2134838 F2)
BMPR2, SMAD5, BMP2, SMAD4, BAMBI, SMAD1, BMP7, BMPR1B (PMC5569090 F11)
PRLR, PC, PCX, ALDOC, PGD, TKT (PMC2148057 F6)
SRC, ERBB2, GRB2, ICAM1, CD44, CDC42 (PMC2150790 F9)
CRKL, EGF, HGF, GAB2, FRS2, GRB2 (PMC4643408 F2)
ELF2, XBP1, TRAF2, ATF6, ATF4 (PMC2151841 F4)
EGR1, MARCKS, CDK5, GRIN1, CDC42 (PMC3962345 F4)
ZAP70, RASGRP1, RASGRF2, RAC1, SOST, CD69, VAV1, IL2 (PMC2169177 F10)
MKKS, CASP9, CASP3, PDK1, BID (PMC2173816 F3)

Collection: PFOCR Pathways 2023
